regulation of translation in response to stress
Danio rerio, ZFIN single-gene phenotypes, by affected structure or process

Modulation of the frequency, rate or extent of translation as a result of a stimulus indicating the organism is under stress. The stress is usually, but not necessarily, exogenous (e.g. temperature, humidity, ionizing radiation).

Identifier: GO:0043555
Synonyms: translational stress response
Parent terms: is a regulation of translation; part of cellular response to stress
Aspect: biological process

Genes whose perturbation gives this phenotype (1):
- tars1 (threonyl-tRNA synthetase 1): (decreased process quality) tars1<rj36/rj36> ZDB-PUB-211027-3
